Gene list: loperamide CTD 00006224
Species: Homo sapiens
Database: Enrichr library DSigDB
Set type: genes related to a drug: targets, kinase assay hits, perturbation signatures and literature links
Resource: http://tanlab.ucdenver.edu/DSigDB/DSigDBv1.0/

Genes (21):
PLD2, TSHR, TP53, MTOR, MAPK3, NFKBIA, CYP2D6, IL4, IL2, SLC22A2, AR, CYP3A4, MAPK1, PDE4B, NR1I2, CES2, NR1I3, STK33, TDP1, TEK, CYP19A1
